microRNA set: positive regulation of insulin secretion
Species: Homo sapiens
Database: miEAA, miRPathDB GO Biological process mature

microRNAs (2):
- hsa-miR-675-5p
- hsa-miR-22-3p
